GO term: L-leucine import across plasma membrane
Species: Canis lupus familiaris
Database: Gene Ontology annotations
Description: The directed movement of L-leucine from outside of a cell, across the plasma membrane and into the cytosol.
Identifier: GO:1903801
Synonyms: L-leucine import into cell; leucine uptake
Parent terms: is a L-leucine transport; is a amino acid import across plasma membrane; is a L-alpha-amino acid transmembrane transport
Aspect: biological process
Evidence codes: IBA biological aspect of ancestor; IEA electronic annotation

Genes annotated directly (3):
- SLC7A5 (solute carrier family 7 member 5): involved in, IEA
- SLC3A2 (solute carrier family 3 member 2): involved in, IBA; IEA
- SLC7A8 (solute carrier family 7 member 8): involved in, IEA
